# BREXPIPRAZOLE

Organism: Homo sapiens
Source: Probes & Drugs

Targets (33):
- HTR2A (5-hydroxytryptamine receptor 2A): antagonist; biochemical pActivity 8.54; cellular pActivity 9.33; drug target
- ADRA1A (adrenoceptor alpha 1A): antagonist; biochemical pActivity 7.53
- DRD4 (dopamine receptor D4): biochemical pActivity 7.44
- DRD1 (dopamine receptor D1): biochemical pActivity 7.43
- HTR1D (5-hydroxytryptamine receptor 1D): biochemical pActivity 7.62
- HTR5A (5-hydroxytryptamine receptor 5A): biochemical pActivity 6.75
- ADRA2C (adrenoceptor alpha 2C): antagonist; biochemical pActivity 7.22
- HTR1B (5-hydroxytryptamine receptor 1B): biochemical pActivity 7.37
- ADRA1B (adrenoceptor alpha 1B): antagonist; biochemical pActivity 7.24
- ADRA1D (adrenoceptor alpha 1D): antagonist; biochemical pActivity 7.12
- GPR183 (G protein-coupled receptor 183): cellular pActivity 5.44
- SLC6A4 (solute carrier family 6 member 4): biochemical pActivity 7.18
- TMEM97 (transmembrane protein 97): biochemical pActivity 7.2
- HTR3A (5-hydroxytryptamine receptor 3A): biochemical pActivity 5.82
- ADRA2A (adrenoceptor alpha 2A): biochemical pActivity 6.67
- DRD3 (dopamine receptor D3): partial agonist; biochemical pActivity 7.98
- HTR1E (5-hydroxytryptamine receptor 1E): biochemical pActivity 6.32
- ADRB1 (adrenoceptor beta 1): biochemical pActivity 6.23
- HRH3 (histamine receptor H3): biochemical pActivity 5.58
- HTR7 (5-hydroxytryptamine receptor 7): antagonist; biochemical pActivity 7.52; cellular pActivity 8.43
- DRD5 (dopamine receptor D5): biochemical pActivity 6.46
- HTR2C (5-hydroxytryptamine receptor 2C): biochemical pActivity 7.22
- ADRA2B (adrenoceptor alpha 2B): biochemical pActivity 6.72
- SLC6A3 (solute carrier family 6 member 3): biochemical pActivity 6.44
- HTR2B (5-hydroxytryptamine receptor 2B): antagonist; biochemical pActivity 9.4
- SIGMAR1 (sigma receptor chaperone 1): biochemical pActivity 6.34
- ADRB2 (adrenoceptor beta 2): biochemical pActivity 6.01
- SLC6A2 (solute carrier family 6 member 2): biochemical pActivity 6.16
- HTR1A (5-hydroxytryptamine receptor 1A): partial agonist; biochemical pActivity 7.63; cellular pActivity 9.92
- CHRM1 (cholinergic receptor muscarinic 1): antagonist
- HRH1 (histamine receptor H1): antagonist; biochemical pActivity 8.05
- DRD2 (dopamine receptor D2): partial agonist; biochemical pActivity 9.52; cellular pActivity 8.0; drug target
- HTR6 (5-hydroxytryptamine receptor 6): biochemical pActivity 6.51
